epsilon DNA polymerase complex
Aspergillus nidulans FGSC A4, Gene Ontology annotations

A heterotetrameric DNA polymerase complex that catalyzes processive DNA synthesis in the absence of PCNA, but is further stimulated in the presence of PCNA. The complex contains a large catalytic subunit and three small subunits, and is best characterized in Saccharomyces, in which the subunits are named Pol2p, Dpb2p, Dpb3p, and Dpb4p. Some evidence suggests that DNA polymerase epsilon is the leading strand polymerase; it is also involved in nucleotide-excision repair and mismatch repair.

Identifier: GO:0008622
Synonyms: DNA polymerase epsilon complex
Parent terms: is a DNA polymerase complex; is a nuclear protein-containing complex; part of nuclear chromosome
Aspect: cellular component
Evidence codes: IBA biological aspect of ancestor; IEA electronic annotation

Genes annotated directly (3):
- ANIA_07439 (DNA polymerase epsilon noncatalytic subunit): part of, IBA; IEA
- cbfA (putative CBF/NF-Y family transcription factor): part of, IBA
- pol2: part of, IBA; IEA
